microRNA set: cellular response to prostaglandin stimulus (GO:0071379)
Species: Rattus norvegicus
Database: miEAA, GO Annotations indirect mature

microRNAs (2):
- rno-miR-27a-5p
- rno-miR-30a-5p
